cuticle morphology variant WBPhenotype:0000948
Caenorhabditis elegans, WormEnrichr library RNAi Phenotypes WormBase 2018

Set type: genes associated with a phenotype

Genes (12):
adt-2, bli-3, cuti-1, dpy-13, dpy-5, dpy-7, duox-2, ell-1, F53G12.18, grh-1, imp-2, tpst-1
